Organism: Danio rerio
Source: Alliance of Genome Resources disease annotations
Evidence codes: IEA electronic annotation

Associated genes (4):
- prph2a (peripherin 2a (retinal degeneration, slow)): implicated via orthology, IEA based on PRPH2 (Hsa), Prph2 (Mmu)
- prph2b (peripherin 2b (retinal degeneration, slow)): implicated via orthology, IEA based on PRPH2 (Hsa), Prph2 (Mmu)
- rom1a (retinal outer segment membrane protein 1a): implicated via orthology, IEA based on ROM1 (Hsa)
- rom1b (retinal outer segment membrane protein 1b): implicated via orthology, IEA based on ROM1 (Hsa)

Disease: retinitis pigmentosa 7
A retinitis pigmentosa that has material basis in mutation in the PRPH2 gene on chromosome 6p21.
Identifier: DOID:0110383
Synonyms: retinitis pigmentosa 7, digenic; retinitis pigmentosa 7 with Bull's-eye maculopathy; ROM1-RELATED CONDITION; RP7
Parent terms: is a autosomal dominant disease; is a autosomal recessive disease; is a digenic disease; is a retinitis pigmentosa; is a Leber congenital amaurosis
